Organism: Caenorhabditis elegans
Source: Alliance of Genome Resources disease annotations
Evidence codes: IEA electronic annotation

Associated genes (1):
- hum-6 (Unconventional myosin heavy chain 6): implicated via orthology, IEA based on MYO7A (Hsa)

Disease: autosomal dominant nonsyndromic deafness 11
An autosomal dominant nonsyndromic deafness that is characterized by postlingual onset in the first decade of life with a flat or gently downsloping audioprofiles and has material basis in mutation in the MYO7A gene on chromosome 11q13.
Identifier: DOID:0110543
Synonyms: autosomal dominant deafness 11; autosomal dominant nonsyndromic hearing loss 11; DFNA11
Parent terms: is a autosomal dominant nonsyndromic deafness
